Gene set: TG(22:4(7Z,10Z,13Z,16Z)/24:0/22:4(7Z,10Z,13Z,16Z))
Species: Homo sapiens
Database: Harmonizome dataset HMDB Metabolites of Enzymes
Link: http://www.hmdb.ca/metabolites/HMDB54694
Set type: metabolite
Association: protein-metabolite associations by manual literature curation
Measurement: association by literature curation

Genes (34):
- LIPC (lipase C, hepatic type)
- CPT2 (carnitine palmitoyltransferase 2)
- CD36 (CD36 molecule (CD36 blood group))
- LIPA (lipase A, lysosomal acid type)
- MOGAT2 (monoacylglycerol O-acyltransferase 2)
- SLC27A1 (solute carrier family 27 member 1)
- P4HB (prolyl 4-hydroxylase subunit beta)
- DGAT2 (diacylglycerol O-acyltransferase 2)
- LPL (lipoprotein lipase)
- CES1 (carboxylesterase 1)
- CETP (cholesteryl ester transfer protein)
- CPT1B (carnitine palmitoyltransferase 1B)
- APOA1 (apolipoprotein A1)
- PNPLA4 (patatin like domain 4, phospholipase and triacylglycerol lipase)
- APOC3 (apolipoprotein C3)
- APOA4 (apolipoprotein A4)
- PNPLA3 (patatin like domain 3, 1-acylglycerol-3-phosphate O-acyltransferase)
- LIPG (lipase G, endothelial type)
- APOA5 (apolipoprotein A5)
- MTTP (microsomal triglyceride transfer protein)
- LIPE (lipase E, hormone sensitive type)
- APOE (apolipoprotein E)
- PLB1 (phospholipase B1)
- MOGAT1 (monoacylglycerol O-acyltransferase 1)
- CEL (carboxyl ester lipase)
- DGAT1 (diacylglycerol O-acyltransferase 1)
- PNLIPRP1 (pancreatic lipase related protein 1)
- CPT1A (carnitine palmitoyltransferase 1A)
- PNLIPRP2 (pancreatic lipase related protein 2 (gene/pseudogene))
- LIPF (lipase F, gastric type)
- PNLIP (pancreatic lipase)
- APOB (apolipoprotein B)
- MOGAT3 (monoacylglycerol O-acyltransferase 3)
- MGLL (monoglyceride lipase)
